ZNF461 (zinc finger protein 461)
Homo sapiens, ChEA3 tissue library, pancreas

Content: genes co-expressed with the factor in samples of this tissue

Co-expressed genes (300):
PALM2AKAP2, HNRNPA1P5, RP5-933K21.2, RAP1BP2, ACSM6, TRMO, CTD-2244C20.1, CTD-2313J17.3, BCLAF1P2, TMED11P, SPATA2P1, ADH5P3, AC010412.1, AC022405.1, OR10AE1P, SF3A3P1, RP5-1021I20.4, HNRNPA1P7, TTC23L, RP11-430C7.2, NPM1P27, RP11-225N10.3, UBE2CP1, BTBD10P2, RP13-346H10.2,
RP11-203L2.3, YBX1P3, CTB-50E14.5, DAOA, RPL21P129, PTTG1P1, PIGPP3, GPATCH11P1, MAGOH2P, AC013429.4, RPL23AP50, FCF1P5, ZNF736P6Y, RP3-472M2.2, SLC25A6P3, RNASE8, RP1-319M7.2, PIGPP2, RP11-88E18.1, RP11-58H15.3, ZNF799, RP11-57B24.2, NPM1P32, RP11-317B3.2, RP11-101E19.8,
SLC25A15P2, RP11-182N22.7, RP11-32B5.2, SPHAR, CTD-2119L1.1, RP11-162I7.2, RP11-791G16.4, ZNF735, RPL23AP78, RP5-1053E7.3, RP11-341D18.6, ZFRP1, ZNF736P5Y, RP11-1082L8.1, RP11-10F11.2, ZNF728, RP11-760D2.4, NIFKP2, METTL15P3, CHCHD3P3, BNIP3P25, ZNF679, RP11-81H14.3, RPS4XP18, ST13P16,
RP5-837M10.1, CTD-2015H6.2, KLHL2P1, BEND3P2, SLC2A3P4, ZNF725P, CNOT7P2, RP11-293D9.2, RPL21P75, RP11-569A2.2, IL2, RP11-175B9.3, RP11-361A23.2, PRELID3BP10, RPL21P47, RP11-665C16.1, ADH5P2, CLIC1P1, RPL21P109, RP11-47G4.1, ST13P15, FAM8A3P, ST13P21, AL356289.1, RP11-953B20.2,
CTB-1I21.2, RP1-281H8.3, CTB-88F18.2, RP11-214J9.1, RP4-814D15.1, RP4-607J2.1, RP1-101G11.2, AC002519.6, VPS26AP1, CTC-250P20.1, PDLIM1P1, RP11-372K20.1, RPL23AP18, RPL21P136, RP11-58A17.2, RP11-9D8.1, RP11-813P10.2, RP11-959F10.5, RP11-557F20.2, CTC-559E9.6, WDR17, CTD-2122P11.1, ELK2BP, RP11-136C24.1, RP11-274J15.2,
RPL21P110, CTD-2272G21.2, RPL21P106, SMARCE1P2, CTAGE15, RPS27AP2, TPT1P14, GAPDHP76, FKBP4P6, PRDM5, IPO7P1, FAM220BP, HIGD1AP14, HNRNPA1P66, CTD-2571L23.9, RAP1AP, RP11-73M18.11, RP11-204C16.4, ZNF721, RPS26P3, MAPK6P2, H2BP1, HNRNPA1P57, RPL21P66, RPL21P103,
NPM1P10, CTD-2116N17.1, LARP1P1, CDC42P5, RP11-454P7.1, RP4-792G4.3, HERC2P10, RPL21P71, RPL23AP52, CTD-3018O17.6, RPL23AP73, VDAC2P1, XXBAC-B562F10.12, RP1-102G20.4, RP11-56H16.1, RP11-365D23.4, RP11-112N19.1, ZNF479, RP11-11C20.1, RPL7P45, RP11-629O4.1, RP11-444J21.2, MSTN, ATP5PBP1, RP11-177C12.4,
CDC42P2, RAP1BP3, RP11-760D2.13, ADH5P4, ST13P10, GDI2P1, RP3-355L5.3, KLHL28, ENPP7P12, KRASP1, RP11-73B8.1, RPS6P22, RGPD4, TRDMT1, ST13P13, ZNF568, AC006445.7, AC027612.1, C1GALT1C1L, BTBD10P1, PCDHGC5, PDE7B, BCAS2P2, EEF1A1P29, TOMM20P1,
RP3-509I19.1, YWHAZP7, RPL23AP31, BMS1P17, RP11-19G24.1, RPL7P25, RP11-136C24.3, RP11-420A21.1, POM121L14P, TLK1P1, CTD-2285G11.1, SLC9C1, PDXDC2P, RBMXP1, RP11-536C10.1, RP3-522P13.1, ICE1, RPL7P58, RPL7P4, RP11-423F24.3, HNRNPCP10, RPL29P22, RPL23AP95, ADGRE4P, RPL23AP38,
FTH1P20, HSPD1P8, CCDC172, RPL7P16, RP11-536C10.12, RPL21P33, EEF1A1P5, CYCSP23, RP11-325E14.2, RPL21P126, CROCCP5, RPL35P9, RPL21P134, SLC10A1, PDSS2, ATP5F1CP1, RP11-69M1.3, ST13P19, THAP12P9, MTND1P32, STPG2, RP11-432B6.3, TFAMP1, RP11-340I6.6, RP11-539G18.1,
RP11-355K23B.1, MTND2P32, ZNF678, ACTG1P18, RPS7P15, ADAM7, RP11-254A17.1, KRT8P28, GLULP4, RP11-117N2.2, TNPO1P3, AC002069.6, ST13P20, ZNF680, NFYAP1, RP3-399J4.1, RPL21P42, RPL21P107, CYP4F60P, CHCHD3P1, RP11-1042B17.1, EFCAB10, KRT8P25, AC091492.2, RPL21P43,
SINHCAFP1, THAP10, CTAGE14P, AC092835.2, RP11-566K19.8, RP11-490K7.1, AC073610.5, RP11-30L15.4, MTCYBP14, RP11-62E14.2, RPL5P26, HCRTR1, RP11-262D11.2, RP4-604A21.1, RPS27P14, RP11-129H15.4, RP11-446E9.1, ASAH2, RPL21P104, RP3-347M6.2, AC013474.4, GGTLC2, PABPC1P2, MTMR9, ZNF708
